GW779439X
Homo sapiens, Probes & Drugs

Targets (42):
- PIP4K2C (phosphatidylinositol-5-phosphate 4-kinase type 2 gamma): inhibitor; biochemical pActivity 7.0
- ADCK1 (aarF domain containing kinase 1): inhibitor; biochemical pActivity 6.31
- TGFBR2 (transforming growth factor beta receptor 2): inhibitor; biochemical pActivity 6.25
- CCND3 (cyclin D3): biochemical pActivity 8.35
- HT1: biochemical pActivity 6.23
- CCNA1 (cyclin A1): biochemical pActivity 5.85
- FLT3 (fms related receptor tyrosine kinase 3): inhibitor; biochemical pActivity 7.75
- PDGFRB (platelet derived growth factor receptor beta): inhibitor; biochemical pActivity 5.95
- DYRK1A (dual specificity tyrosine phosphorylation regulated kinase 1A): inhibitor; biochemical pActivity 7.12
- CCNK (cyclin K): biochemical pActivity 6.36
- AURKA (aurora kinase A): biochemical pActivity 4.48
- CDK12 (cyclin dependent kinase 12): biochemical pActivity 6.36
- LMGT2: biochemical pActivity 6.25
- PIM1 (Pim-1 proto-oncogene, serine/threonine kinase): biochemical pActivity 7.2
- CSNK1A1 (casein kinase 1 alpha 1): inhibitor; biochemical pActivity 6.77
- RIOK2 (RIO kinase 2): inhibitor; biochemical pActivity 6.14
- NUAK1 (NUAK family kinase 1): inhibitor; biochemical pActivity 6.46
- GSK3B (glycogen synthase kinase 3 beta): inhibitor; biochemical pActivity 6.89
- TAOK3 (TAO kinase 3): inhibitor; biochemical pActivity 5.91
- CDKL5 (cyclin dependent kinase like 5): inhibitor; biochemical pActivity 7.12
- CDK10 (cyclin dependent kinase 10): inhibitor; biochemical pActivity 6.52
- MTOR (mechanistic target of rapamycin kinase): biochemical pActivity 7.36
- PKNB: biochemical pActivity 7.58; cellular pActivity 6.38
- CDK17 (cyclin dependent kinase 17): inhibitor; biochemical pActivity 6.17
- CSNK1E (casein kinase 1 epsilon): inhibitor; biochemical pActivity 7.41
- CDK7 (cyclin dependent kinase 7): inhibitor; biochemical pActivity 5.99
- CLK1 (CDC like kinase 1): inhibitor; biochemical pActivity 7.75
- CSNK1D (casein kinase 1 delta): inhibitor; biochemical pActivity 7.73
- CAMK1G (calcium/calmodulin dependent protein kinase IG): inhibitor; biochemical pActivity 7.39
- CDK9 (cyclin dependent kinase 9): inhibitor; biochemical pActivity 7.94
- CDK16 (cyclin dependent kinase 16): inhibitor; biochemical pActivity 6.53
- CLK4 (CDC like kinase 4): inhibitor; biochemical pActivity 7.22
- CDK2 (cyclin dependent kinase 2): biochemical pActivity 5.85
- TAOK1 (TAO kinase 1): inhibitor; biochemical pActivity 6.32
- TBK1 (TANK binding kinase 1): biochemical pActivity 6.68
- CCNA2 (cyclin A2): biochemical pActivity 5.85
- GSK3A (glycogen synthase kinase 3 alpha): inhibitor; biochemical pActivity 6.27
- TAOK2 (TAO kinase 2): inhibitor; biochemical pActivity 5.98
- ERCC2 (ERCC excision repair 2, TFIIH core complex helicase subunit): inhibitor; biochemical pActivity 5.63
- SLC2A1 (solute carrier family 2 member 1): biochemical pActivity 6.24
- IRAK3 (interleukin 1 receptor associated kinase 3): inhibitor; biochemical pActivity 6.1
- CDK4 (cyclin dependent kinase 4): biochemical pActivity 8.35
